Organism: Arabidopsis thaliana
Source: miEAA, GO Annotations indirect mature

microRNAs (3):
- ath-miR160a-5p
- ath-miR160b
- ath-miR160c-5p

microRNA set: regulation of anthocyanin biosynthetic process (GO:0031540)
